Kinase: TXK (TXK tyrosine kinase)
Organism: Homo sapiens
Source: KEA3, PhosD.All library
Content: substrates predicted by PhosD

Predicted substrates (36):
PRAM1, STAM, LYN, SYK, VAV1, FYB1, SRC, SH3GL2, KIT, ERBB3, NCK1, VAV3, SHB, MAP4K3, LCP2, ZAP70, MAP4K1, PIK3R1, SH2D2A, GRB2, ERBB2, CBL, MET, HCK, WNK1,
SHC1, PLCG1, ITK, STAM2, LCK, PTPN6, EGFR, FYN, TXK, GRAP2, BLNK
